Organism: Homo sapiens
Source: miEAA, miRTarBase mature

microRNAs (68):
hsa-miR-1910-5p, hsa-miR-199a-5p, hsa-miR-182-5p, hsa-miR-383-3p, hsa-miR-513c-3p, hsa-miR-29a-5p, hsa-miR-877-3p, hsa-miR-224-5p, hsa-miR-5692c, hsa-miR-409-3p, hsa-let-7f-1-3p, hsa-miR-410-3p, hsa-miR-548c-3p, hsa-miR-425-5p, hsa-miR-1246, hsa-miR-190a-3p, hsa-miR-769-5p, hsa-miR-3606-3p, hsa-miR-369-3p, hsa-miR-5011-5p, hsa-let-7f-2-3p, hsa-miR-26a-1-3p, hsa-miR-15b-5p, hsa-miR-155-5p, hsa-miR-9-5p,
hsa-miR-96-5p, hsa-miR-4643, hsa-miR-942-5p, hsa-miR-3065-3p, hsa-miR-203a-3p, hsa-miR-183-5p, hsa-miR-26a-5p, hsa-miR-501-5p, hsa-miR-744-5p, hsa-miR-16-5p, hsa-miR-1277-5p, hsa-miR-1185-2-3p, hsa-miR-374b-5p, hsa-miR-195-5p, hsa-miR-8064, hsa-miR-5683, hsa-miR-374a-5p, hsa-miR-29b-3p, hsa-miR-377-3p, hsa-miR-6787-3p, hsa-miR-26b-5p, hsa-let-7b-3p, hsa-miR-92a-3p, hsa-miR-4465, hsa-miR-5697,
hsa-miR-1185-1-3p, hsa-miR-513a-3p, hsa-miR-4789-5p, hsa-miR-6083, hsa-miR-616-5p, hsa-miR-98-3p, hsa-miR-27a-3p, hsa-miR-409-5p, hsa-miR-346, hsa-miR-5692b, hsa-miR-29a-3p, hsa-miR-15a-5p, hsa-miR-1297, hsa-let-7a-3p, hsa-miR-129-1-3p, hsa-miR-99b-3p, hsa-miR-33a-3p, hsa-miR-8485

microRNA set: GSK3B
